Organism: Mus musculus
Source: miEAA, GO Annotations indirect mature

microRNAs (31):
mmu-miR-20a-5p, mmu-miR-149-5p, mmu-miR-1958, mmu-miR-3062-5p, mmu-miR-7b-5p, mmu-miR-1930-5p, mmu-miR-465a-3p, mmu-miR-93-5p, mmu-miR-343, mmu-miR-201-5p, mmu-miR-743a-3p, mmu-miR-429-3p, mmu-miR-743b-3p, mmu-miR-301b-3p, mmu-miR-200b-3p, mmu-miR-465b-3p, mmu-miR-465c-3p, mmu-miR-9-5p, mmu-miR-200c-3p, mmu-miR-17-5p, mmu-miR-374b-5p, mmu-miR-211-5p, mmu-miR-1952, mmu-miR-3059-5p, mmu-miR-20b-5p,
mmu-miR-19b-3p, mmu-miR-204-5p, mmu-miR-369-3p, mmu-miR-106b-5p, mmu-miR-106a-5p, mmu-miR-741-3p

microRNA set: protein sialylation (GO:1990743)
